Compound: TISOTUMAB VEDOTIN-TFTV
Species: Homo sapiens
Database: DGIdb

Targets (16):
- F3 (coagulation factor III, tissue factor): binder; ChEMBL
- TUBA1A (tubulin alpha 1a): inhibitor; ChEMBL
- TUBA1B (tubulin alpha 1b): inhibitor; ChEMBL
- TUBA1C (tubulin alpha 1c): inhibitor; ChEMBL
- TUBA3C (tubulin alpha 3c): inhibitor; ChEMBL
- TUBA3E (tubulin alpha 3e): inhibitor; ChEMBL
- TUBA4A (tubulin alpha 4a): inhibitor; ChEMBL
- TUBB (tubulin beta class I): inhibitor; ChEMBL
- TUBB1 (tubulin beta 1 class VI): inhibitor; ChEMBL
- TUBB2A (tubulin beta 2A class IIa): inhibitor; ChEMBL
- TUBB2B (tubulin beta 2B class IIb): inhibitor; ChEMBL
- TUBB3 (tubulin beta 3 class III): inhibitor; ChEMBL
- TUBB4A (tubulin beta 4A class IVa): inhibitor; ChEMBL
- TUBB4B (tubulin beta 4B class IVb): inhibitor; ChEMBL
- TUBB6 (tubulin beta 6 class V): inhibitor; ChEMBL
- TUBB8 (tubulin beta 8 class VIII): inhibitor; ChEMBL
